# Jun (Jun proto-oncogene, AP-1 transcription factor subunit) (part 4 of 5)

Organism: Mus musculus
Source: TFLink, small- and large-scale evidence

Targets, continued:
Papln, Papola, Papolg, Papss1, Paqr3, Paqr4, Paqr5, Paqr6, Paqr7, Paqr8, Paqr9, Pard3, Pard6a, Pard6b, Pard6g, Parg, Park7, Parl, Parn, Parp10, Parp11, Parp12, Parp14, Parp16, Parp2,
Parp3, Parp4, Parp6, Parp8, Parp9, Parpbp, Pars2, Parva, Parvb, Parvg, Pask, Pate1, Pate11, Pate12, Pate14, Pate2, Pate3, Pate7, Patj, Patl1, Patl2, Patz1, Pawr, Pax1, Pax2,
Pax3, Pax5, Pax6, Pax7, Pax8, Pax9, Paxbp1, Paxip1, Paxx, Pbdc1, Pbk, Pbld1, Pbld2, Pbp2, Pbrm1, Pbx1, Pbx2, Pbx3, Pbx4, Pbxip1, Pcare, Pcbd2, Pcbp1, Pcbp2, Pcbp3,
Pcbp4, Pcca, Pccb, Pcdh1, Pcdh10, Pcdh11x, Pcdh12, Pcdh15, Pcdh17, Pcdh18, Pcdh7, Pcdh8, Pcdh9, Pcdha1, Pcdha12, Pcdha4b, Pcdhac1, Pcdhac2, Pcdhb16, Pcdhb2, Pcdhb21, Pcdhb4, Pcdhga1, Pcdhga11, Pcdhga12,
Pcdhga2, Pcdhga4, Pcdhga8, Pcdhga9, Pcdhgc3, Pcdhgc4, Pcdhgc5, Pced1a, Pced1b, Pcf11, Pcgf1, Pcgf2, Pcgf3, Pcgf5, Pcgf6, Pcid2, Pcif1, Pck2, Pclaf, Pcm1, Pcmt1, Pcmtd1, Pcmtd2, Pcna, Pcnp,
Pcnt, Pcnx1, Pcnx2, Pcnx3, Pcnx4, Pcolce, Pcp2, Pcp4l1, Pcsk1, Pcsk1n, Pcsk2, Pcsk4, Pcsk5, Pcsk6, Pcsk7, Pcsk9, Pctp, Pcx, Pcyox1, Pcyox1l, Pcyt1a, Pcyt1b, Pcyt2, Pdap1, Pdcd1,
Pdcd10, Pdcd11, Pdcd1lg2, Pdcd2, Pdcd2l, Pdcd4, Pdcd5, Pdcd6, Pdcd6ip, Pdcd7, Pdcl, Pdcl3, Pde10a, Pde11a, Pde12, Pde1a, Pde1b, Pde1c, Pde3b, Pde4a, Pde4b, Pde4c, Pde4d, Pde4dip, Pde5a,
Pde6a, Pde6c, Pde6d, Pde7a, Pde7b, Pde8a, Pde8b, Pde9a, Pdf, Pdgfa, Pdgfb, Pdgfc, Pdgfd, Pdgfra, Pdgfrb, Pdgfrl, Pdha1, Pdhb, Pdhx, Pdia2, Pdia3, Pdia4, Pdia5, Pdia6, Pdik1l,
Pdilt, Pdk1, Pdk2, Pdk3, Pdk4, Pdlim1, Pdlim2, Pdlim3, Pdlim4, Pdlim5, Pdlim7, Pdp1, Pdp2, Pdpk1, Pdpn, Pdpr, Pdrg1, Pds5a, Pds5b, Pdss1, Pdss2, Pdxdc1, Pdxk, Pdxp, Pdyn,
Pdzd11, Pdzd2, Pdzd4, Pdzd7, Pdzd8, Pdzd9, Pdzk1, Pdzk1ip1, Pdzrn3, Pdzrn4, Pea15a, Peak1, Pear1, Pebp1, Pebp4, Pecam1, Pecr, Peds1, Pef1, Peg10, Peg3, Peli1, Peli2, Peli3, Pelo,
Pelp1, Pemt, Penk, Pepd, Pepf, Per1, Per2, Per3, Perp, Pes1, Pet100, Pet117, Pex1, Pex10, Pex11a, Pex11b, Pex11g, Pex12, Pex13, Pex14, Pex16, Pex19, Pex26, Pex3, Pex5,
Pex6, Pex7, Pf4, Pfas, Pfdn1, Pfdn2, Pfdn4, Pfdn5, Pfdn6, Pfkfb1, Pfkfb2, Pfkfb3, Pfkfb4, Pfkl, Pfkm, Pfkp, Pfn1, Pfn2, Pfn3, Pfn4, Pfpl, Pgam1, Pgam2, Pgam5, Pgap1,
Pgap2, Pgap3, Pgap4, Pgap6, Pgbd5, Pgc, Pgd, Pgf, Pgghg, Pggt1b, Pgk1, Pgls, Pglyrp2, Pglyrp3, Pglyrp4, Pgm1, Pgm2, Pgm2l1, Pgm3, Pgm5, Pgp, Pgpep1, Pgpep1l, Pgr, Pgrmc1,
Pgrmc2, Pgs1, Phactr1, Phactr2, Phactr3, Phactr4, Phax, Phb1, Phb2, Phc2, Phc3, Pheta1, Pheta2, Phex, Phf1, Phf10, Phf11, Phf11a, Phf11b, Phf12, Phf13, Phf14, Phf19, Phf2, Phf20,
Phf20l1, Phf21a, Phf21b, Phf23, Phf24, Phf3, Phf5a, Phf6, Phf7, Phf8, Phgdh, Phgr1, Phip, Phka2, Phkb, Phkg1, Phkg2, Phlda1, Phlda2, Phlda3, Phldb1, Phldb2, Phlpp1, Phlpp2, Phospho1,
Phospho2, Phox2b, Phpt1, Phrf1, Phtf1, Phtf2, Phxr2, Phxr4, Phyh, Phyhd1, Phyhip, Phyhipl, Phykpl, Pi16, Pi4k2a, Pi4k2b, Pi4ka, Pi4kb, Pianp, Pias1, Pias2, Pias3, Pias4, Pibf1, Picalm,
Pick1, Pid1, Pidd1, Pierce2, Piezo1, Piezo2, Pif1, Piga, Pigb, Pigc, Pigf, Pigg, Pigh, Pigk, Pigl, Pigm, Pign, Pigo, Pigp, Pigq, Pigr, Pigs, Pigt, Pigu, Pigv,
Pigw, Pigx, Pigyl, Pigz, Pih1d1, Pih1d2, Pik3ap1, Pik3c2a, Pik3c2b, Pik3c2g, Pik3c3, Pik3ca, Pik3cb, Pik3cd, Pik3cg, Pik3ip1, Pik3r1, Pik3r2, Pik3r3, Pik3r4, Pik3r5, Pik3r6, Pikfyve, Pilra, Pilrb1,
Pilrb2, Pim2, Pim3, Pimreg, Pin1, Pin4, Pink1, Pinlyp, Pinx1, Pip, Pip4k2a, Pip4k2b, Pip4k2c, Pip4p1, Pip5k1a, Pip5k1b, Pip5k1c, Pip5kl1, Pipox, Pir, Pira13, Pirb, Pisd, Pithd1, Pitpna,
Pitpnb, Pitpnc1, Pitpnm1, Pitpnm2, Pitpnm3, Pitrm1, Pitx1, Pitx2, Pitx3, Piwil2, Piwil4, Pja1, Pja2, Pjvk, Pkd1, Pkd1l2, Pkd2, Pkd2l2, Pkdcc, Pkhd1, Pkhd1l1, Pkia, Pkib, Pkig, Pklr,
Pkm, Pkmyt1, Pkn1, Pkn2, Pkn3, Pknox1, Pknox2, Pkp1, Pkp2, Pkp3, Pkp4, Pla1a, Pla2g12a, Pla2g12b, Pla2g15, Pla2g2a, Pla2g2c, Pla2g2d, Pla2g2e, Pla2g3, Pla2g4a, Pla2g4b, Pla2g4e, Pla2g4f, Pla2g5,
Pla2g6, Pla2g7, Pla2r1, Plaa, Plaat1, Plaat3, Plaat5, Plac1, Plac8, Plag1, Plagl1, Plagl2, Plat, Plau, Plaur, Plb1, Plbd1, Plbd2, Plcb1, Plcb2, Plcb3, Plcb4, Plcd1, Plcd3, Plcd4,
Plce1, Plcg1, Plcg2, Plch1, Plch2, Plcl1, Plcl2, Plcxd1, Plcxd2, Plcxd3, Plcz1, Pld1, Pld2, Pld3, Pld4, Pld5, Pld6, Plec, Plek, Plek2, Plekha1, Plekha2, Plekha3, Plekha4, Plekha5,
Plekha6, Plekha7, Plekha8, Plekhb1, Plekhb2, Plekhd1, Plekhf1, Plekhf2, Plekhg1, Plekhg2, Plekhg3, Plekhg4, Plekhg5, Plekhh1, Plekhh2, Plekhh3, Plekhj1, Plekhm1, Plekhm2, Plekhm3, Plekho1, Plekho2, Plet1, Plg, Plgrkt,
Plin1, Plin2, Plin3, Plin4, Plin5, Plk1, Plk2, Plk3, Plk4, Pllp, Plod1, Plod2, Plod3, Plp2, Plpbp, Plpp1, Plpp2, Plpp3, Plpp5, Plpp6, Plpp7, Plppr1, Plppr2, Plppr3, Plppr4,
Plppr5, Plrg1, Pls3, Plscr1, Plscr2, Plscr3, Plscr4, Pltp, Plxdc1, Plxdc2, Plxna1, Plxna2, Plxna3, Plxnb1, Plxnb2, Plxnb3, Plxnc1, Plxnd1, Pm20d1, Pm20d2, Pmaip1, Pmel, Pmepa1, Pmf1, Pmfbp1,
Pmis2, Pml, Pmm1, Pmm2, Pmp2, Pmp22, Pmpca, Pmpcb, Pms1, Pms2, Pmvk, Pnck, Pnisr, Pnkd, Pnkp, Pnldc1, Pnliprp2, Pnma1, Pnma2, Pnma3, Pnma8a, Pnma8b, Pnn, Pno1, Pnoc,
Pnp, Pnp2, Pnpla2, Pnpla3, Pnpla5, Pnpla7, Pnpla8, Pnpo, Pnpt1, Pnrc1, Pnrc2, Poc1a, Poc1b, Poc5, Podn, Podnl1, Podxl, Podxl2, Pofut1, Pofut2, Pofut4, Pogk, Poglut1, Poglut2, Poglut3,
Pogz, Pola1, Pola2, Polb, Pold1, Pold2, Pold3, Pold4, Poldip2, Poldip3, Pole, Pole2, Pole3, Pole4, Polg, Polg2, Polh, Poli, Polk, Poll, Polm, Poln, Polq, Polr1a, Polr1b,
Polr1c, Polr1d, Polr1e, Polr1f, Polr1g, Polr1h, Polr1has, Polr2a, Polr2b, Polr2c, Polr2d, Polr2e, Polr2f, Polr2g, Polr2h, Polr2i, Polr2j, Polr2k, Polr2l, Polr2m, Polr3a, Polr3b, Polr3c, Polr3d, Polr3e,
Polr3f, Polr3g, Polr3gl, Polr3h, Polr3k, Polrmt, Pom121, Pom121l2, Pomc, Pomgnt1, Pomgnt2, Pomk, Pomp, Pomt1, Pomt2, Pon2, Pon3, Pop1, Pop4, Pop5, Pop7, Popdc1, Popdc2, Popdc3, Por,
Porcn, Postn, Pot1a, Pot1b, Potefam1, Pou2af1, Pou2af3, Pou2f1, Pou2f2, Pou3f2, Pou3f3, Pou4f1, Pou4f2, Pou4f3, Pou5f1, Pou6f1, Pou6f2, Ppa1, Ppa2, Ppan, Ppara, Ppard, Ppargc1a, Ppargc1b, Ppat,
Ppcdc, Ppcs, Ppdpf, Ppef2, Ppfia1, Ppfia2, Ppfia3, Ppfia4, Ppfibp1, Ppfibp2, Pphln1, Ppia, Ppib, Ppic, Ppid, Ppie, Ppif, Ppig, Ppih, Ppil1, Ppil2, Ppil3, Ppil4, Ppil6, Ppip5k1,
Ppip5k2, Ppm1a, Ppm1b, Ppm1d, Ppm1f, Ppm1g, Ppm1h, Ppm1j, Ppm1k, Ppm1l, Ppm1m, Ppme1, Ppox, Ppp1ca, Ppp1cb, Ppp1cc, Ppp1r10, Ppp1r11, Ppp1r12a, Ppp1r12b, Ppp1r12c, Ppp1r13b, Ppp1r13l, Ppp1r14a, Ppp1r14b,
Ppp1r14c, Ppp1r15a, Ppp1r15b, Ppp1r16a, Ppp1r16b, Ppp1r18, Ppp1r1a, Ppp1r1b, Ppp1r1c, Ppp1r2, Ppp1r21, Ppp1r26, Ppp1r27, Ppp1r35, Ppp1r36, Ppp1r37, Ppp1r3a, Ppp1r3b, Ppp1r3c, Ppp1r3d, Ppp1r3e, Ppp1r3f, Ppp1r42, Ppp1r7, Ppp1r8,
Ppp1r9a, Ppp1r9b, Ppp2ca, Ppp2cb, Ppp2r1a, Ppp2r1b, Ppp2r2a, Ppp2r2b, Ppp2r2c, Ppp2r2d, Ppp2r3a, Ppp2r3c, Ppp2r3d, Ppp2r5a, Ppp2r5b, Ppp2r5c, Ppp2r5d, Ppp2r5e, Ppp3ca, Ppp3cb, Ppp3cc, Ppp3r1, Ppp4c, Ppp4r1, Ppp4r2,
Ppp4r3a, Ppp4r3b, Ppp5c, Ppp6c, Ppp6r1, Ppp6r2, Ppp6r3, Pprc1, Ppt1, Ppt2, Pptc7, Ppwd1, Pqbp1, Pradc1, Praf2, Prag1, Pram1, Pramel12, Pramel13, Pramel16, Pramel21, Pramel6, Pramel7, Prc1, Prcc,
Prcd, Prcp, Prdm1, Prdm10, Prdm11, Prdm12, Prdm15, Prdm16, Prdm2, Prdm4, Prdm5, Prdm6, Prdm8, Prdm9, Prdx1, Prdx2, Prdx3, Prdx4, Prdx5, Prdx6, Preb, Prelid1, Prelid2, Prelid3a, Prelid3b,
Prelp, Prep, Prepl, Prex1, Prex2, Prf1, Prg3, Prg4, Prh1, Prickle1, Prickle2, Prickle4, Prim1, Prim2, Prima1, Primpol, Prkaa1, Prkaa2, Prkab1, Prkab2, Prkaca, Prkacb, Prkag1, Prkag2, Prkag3,
Prkar1a, Prkar1b, Prkar2a, Prkar2b, Prkca, Prkcb, Prkcd, Prkce, Prkch, Prkci, Prkcq, Prkcsh, Prkcz, Prkd1, Prkd2, Prkd3, Prkdc, Prkg1, Prkg2, Prkn, Prkra, Prkrip1, Prkx, Prl2c1, Prl2c3,
Prl3a1, Prl3c1, Prl6a1, Prl7b1, Prl8a1, Prlhr, Prlr, Prm3, Prmt2, Prmt3, Prmt5, Prmt6, Prmt7, Prmt8, Prmt9, Prn, Prnd, Prnp, Prob1, Proc, Proca1, Procr, Prodh, Prodh2, Prok2,
Prokr1, Prokr2, Prom1, Prop1, Prorp, Prorsd1, Pros1, Proser1, Proser2, Proser3, Prox1, Prox2, Prpf18, Prpf19, Prpf3, Prpf31, Prpf38a, Prpf38b, Prpf39, Prpf4, Prpf40a, Prpf40b, Prpf4b, Prpf6, Prpf8,
Prph, Prps1, Prps1l3, Prps2, Prpsap1, Prpsap2, Prr11, Prr12, Prr13, Prr14, Prr14l, Prr15, Prr15l, Prr16, Prr18, Prr23a2, Prr23a3, Prr23a4, Prr29, Prr3, Prr30, Prr33, Prr35, Prr36, Prr5,
Prr5l, Prr7, Prr9, Prrc1, Prrc2a, Prrc2b, Prrc2c, Prrg1, Prrg2, Prrg4, Prrt1b, Prrt2, Prrt4, Prrx1, Prrx2, Prss16, Prss23, Prss27, Prss29, Prss30, Prss32, Prss33, Prss36, Prss37, Prss39,
Prss3b, Prss40, Prss45, Prss46, Prss47, Prss50, Prss51, Prss52, Prss54, Prss55, Prss57, Prss58, Prss8, Prtg, Prtn3, Prune1, Prune2, Prx, Prxl2a, Prxl2b, Prxl2c, Psap, Psapl1, Psat1, Psd,
Psd2, Psd3, Psd4, Psen1, Psen2, Psenen, Psg16, Psg17, Psg21, Psg27, Psip1, Pskh1, Psma1, Psma2, Psma3, Psma4, Psma5, Psma6, Psma7, Psmb1, Psmb10, Psmb2, Psmb3, Psmb4, Psmb5,
Psmb6, Psmb7, Psmb8, Psmb9, Psmc1, Psmc2, Psmc3, Psmc3ip, Psmc4, Psmc5, Psmc6, Psmd1, Psmd10, Psmd11, Psmd12, Psmd13, Psmd14, Psmd2, Psmd3, Psmd4, Psmd5, Psmd6, Psmd7, Psmd8, Psmd9,
Psme1, Psme2, Psme3, Psme3ip1, Psme4, Psmf1, Psmg1, Psmg2, Psmg3, Psmg4, Pspc1, Psph, Pspn, Psrc1, Pstk, Pstpip1, Pstpip2, Ptafr, Ptar1, Ptbp1, Ptbp2, Ptbp3, Ptcd1, Ptcd2, Ptcd3,
Ptch1, Ptch2, Ptchd1, Ptchd1as, Ptcra, Ptdss1, Ptdss2, Pten, Pter, Ptgdr2, Ptgds, Ptger1, Ptger2, Ptger4, Ptges, Ptges2, Ptges3, Ptges3l, Ptgfr, Ptgfrn, Ptgir, Ptgr1, Ptgr2, Ptgr3, Ptgs1,
Ptgs2, Pth2, Pth2r, Pthlh, Ptk2, Ptk2b, Ptk6, Ptk7, Ptma, Ptms, Ptn, Ptov1, Ptp4a1, Ptp4a2, Ptp4a3, Ptpa, Ptpdc1, Ptpn1, Ptpn11, Ptpn12, Ptpn13, Ptpn14, Ptpn18, Ptpn2, Ptpn20,
Ptpn21, Ptpn22, Ptpn23, Ptpn3, Ptpn4, Ptpn5, Ptpn6, Ptpn7, Ptpn9, Ptpra, Ptprc, Ptprcap, Ptprd, Ptpre, Ptprf, Ptprg, Ptprj, Ptprk, Ptprm, Ptprn, Ptprn2, Ptpro, Ptprr, Ptprs, Ptprt,
Ptpru, Ptprz1, Ptrh1, Ptrh2, Ptrhd1, Pts, Pttg1, Pttg1ip, Pttg1ip2, Ptx3, Puf60, Pum1, Pum2, Pum3, Pura, Purb, Purg, Pus1, Pus10, Pus3, Pus7, Pus7l, Pusl1, Pvalb, Pvr,
Pwp1, Pwp2, Pwwp2a, Pwwp2b, Pwwp3a, Pwwp3b, Pwwp4c, Pxdc1, Pxdn, Pxk, Pxmp2, Pxmp4, Pxn, Pxt1, Pxylp1, Pycard, Pycr1, Pycr2, Pycr3, Pygb, Pygl, Pygm, Pygo1, Pygo2, Pym1,
Pyroxd1, Pyroxd2, Pyurf, Pzp2, Qars1, Qdpr, Qki, Qng1, Qpctl, Qprt, Qrfp, Qrich1, Qrich2, Qrsl1, Qser1, Qsox1, Qsox2, Qtgal, Qtman, Qtrt1, Qtrt2, R3hcc1, R3hcc1l, R3hdm1, R3hdm2,
R3hdm4, Rab10, Rab11a, Rab11b, Rab11fip1, Rab11fip2, Rab11fip3, Rab11fip5, Rab12, Rab13, Rab14, Rab15, Rab17, Rab18, Rab19, Rab1a, Rab1b, Rab20, Rab21, Rab22a, Rab23, Rab24, Rab25, Rab26, Rab27a,
Rab27b, Rab28, Rab29, Rab2a, Rab2b, Rab30, Rab31, Rab32, Rab33b, Rab34, Rab35, Rab36, Rab37, Rab39a, Rab39b, Rab3a, Rab3b, Rab3c, Rab3d, Rab3gap1, Rab3gap2, Rab3il1, Rab3ip, Rab40b, Rab40c,
Rab42, Rab43, Rab44, Rab4b, Rab5a, Rab5b, Rab5c, Rab5if, Rab6a, Rab7, Rab7b, Rab8a, Rab8b, Rab9, Rabac1, Rabep1, Rabep2, Rabepk, Rabgap1, Rabgap1l, Rabgef1, Rabggta, Rabggtb, Rabif, Rabl2,
Rabl3, Rabl6, Rac1, Rac2, Rac3, Racgap1, Rack1, Rad1, Rad17, Rad18, Rad21, Rad23a, Rad23b, Rad50, Rad51, Rad51ap1, Rad51ap2, Rad51b, Rad51c, Rad51d, Rad52, Rad54b, Rad54l, Rad54l2, Rad9a,
Rad9b, Radil, Radx, Rae1, Raet1d, Raet1e, Raf1, Rag2, Rai1, Rai14, Rai2, Rala, Ralb, Ralbp1, Ralgapa1, Ralgapa2, Ralgapb, Ralgds, Ralgps1, Ralgps2, Raly, Ralyl, Ramac, Ramacl, Ramp1,
Ramp2, Ran, Ranbp1, Ranbp10, Ranbp17, Ranbp2, Ranbp3, Ranbp3l, Ranbp6, Ranbp9, Rangap1, Rap1a, Rap1b, Rap1gap, Rap1gds1, Rap2a, Rap2c, Rapgef1, Rapgef2, Rapgef3, Rapgef4, Rapgef5, Rapgef6, Rapgefl1, Raph1,
Rapsn, Rara, Rarb, Rarg, Rarres1, Rarres2, Rars1, Rars2, Rasa1, Rasa2, Rasa3, Rasa4, Rasal1, Rasal2, Rasal3, Rasd1, Rasd2, Rasef, Rasgef1a, Rasgef1b, Rasgef1c, Rasgrf1, Rasgrf2, Rasgrp1, Rasgrp2,
Rasgrp3, Rasgrp4, Rasl10a, Rasl10b, Rasl11a, Rasl11b, Rasl12, Rasl2-9, Rassf1, Rassf10, Rassf2, Rassf3, Rassf4, Rassf5, Rassf6, Rassf7, Rassf8, Rassf9, Raver1, Raver2, Rax, Rb1, Rb1cc1, Rbak, Rbbp4,
Rbbp5, Rbbp6, Rbbp7, Rbbp8, Rbbp9, Rbck1, Rbfa, Rbfox1, Rbfox2, Rbfox3, Rbis, Rbks, Rbl1, Rbl2, Rbm10, Rbm11, Rbm12, Rbm12b1, Rbm12b2, Rbm14, Rbm15, Rbm15b, Rbm17, Rbm18, Rbm19,
Rbm20, Rbm22, Rbm25, Rbm26, Rbm27, Rbm3, Rbm33, Rbm34, Rbm38, Rbm39, Rbm4, Rbm41, Rbm42, Rbm43, Rbm45, Rbm46, Rbm47, Rbm48, Rbm4b, Rbm5, Rbm6, Rbm7, Rbm8a, Rbms1, Rbms2,
Rbms3, Rbmx, Rbmx2, Rbmxl1, Rbp1, Rbp2, Rbp3, Rbp7, Rbpj, Rbpjl, Rbpms, Rbpms2, Rbsn, Rbx1, Rc3h1, Rc3h2, Rcan1, Rcan2, Rcan3, Rcbtb1, Rcbtb2, Rcc1, Rcc1l, Rcc2, Rccd1,
Rce1, Rchy1, Rcl1, Rcn1, Rcn2, Rcn3, Rcor1, Rcor2, Rcor3, Rcsd1, Rcvrn, Rd3, Rd3l, Rdh1, Rdh10, Rdh11, Rdh12, Rdh13, Rdh14, Rdh16, Rdh16f1, Rdh16f2, Rdh5, Rdh7, Rdh9,
Rdm1, Rdx, Rec114, Rec8, Recql, Recql4, Recql5, Reep2, Reep3, Reep4, Reep5, Reep6, Rela, Relb, Relch, Rell1, Rell2, Reln, Relt, Rem2, Renbp, Rep15, Repin1, Reps1, Reps2,
Rer1, Rere, Rerg, Resf1, Resp18, Rest, Ret, Retn, Retnla, Retreg1, Retreg2, Retreg3, Retsat, Rev1, Rev3l, Rex1bd, Rexo1, Rexo2, Rexo4, Rexo5, Rfc1, Rfc2, Rfc3, Rfc4, Rfc5,
Rfesd, Rffl, Rfk, Rflna, Rflnb, Rfng, Rft1, Rftn1, Rfwd3, Rfx1, Rfx2, Rfx3, Rfx4, Rfx5, Rfx6, Rfx7, Rfx8, Rfxank, Rfxap, Rgcc, Rgl1, Rgl2, Rgl3, Rgmb, Rgp1,
Rgr, Rgs1, Rgs10, Rgs11, Rgs12, Rgs14, Rgs16, Rgs17, Rgs18, Rgs19, Rgs2, Rgs20, Rgs22, Rgs3, Rgs4, Rgs6, Rgs7, Rgs7bp, Rgs9, Rgs9bp, Rgsl1, Rhbdd1, Rhbdd2, Rhbdd3, Rhbdf1,
Rhbdf2, Rhbdl1, Rhbdl3, Rhcg, Rhd, Rheb, Rhebl1, Rhno1, Rhoa, Rhob, Rhobtb1, Rhobtb2, Rhobtb3, Rhoc, Rhod, Rhof, Rhog, Rhoh, Rhoj, Rhoq, Rhot1, Rhot2, Rhou, Rhov, Rhox7b,
Rhpn1, Rhpn2, Ribc1, Ric1, Ric3, Ric8a, Ric8b, Rictor, Rida, Rif1, Rigi, Riiad1, Rilp, Rilpl1, Rilpl2, Rimbp2, Rimbp3, Rimklb, Rims1, Rims3, Rims4, Rin1, Rin2, Rin3, Ring1,
Rinl, Rint1, Riok1, Riok2, Riok3, Riox1, Riox2, Ripk1, Ripk2, Ripk3, Ripk4, Ripor1, Ripor2, Ripor3, Rit1, Rita1, Rlbp1, Rlf, Rlim, Rmc1, Rmdn1, Rmdn2, Rmdn3, Rmi1, Rmi2,
Rmnd1, Rmnd5a, Rmnd5b, Rmp64, Rnase1, Rnase10, Rnase13, Rnase2a, Rnase4, Rnase6, Rnaseh1, Rnaseh2a, Rnaseh2b, Rnaseh2c, Rnasek, Rnasel, Rnaset2a, Rnaset2b, Rnd1, Rnd2, Rnd3, Rnf10, Rnf103, Rnf11, Rnf111,
Rnf113a1, Rnf113a2, Rnf114, Rnf115, Rnf121, Rnf122, Rnf123, Rnf126, Rnf128, Rnf13, Rnf130, Rnf133, Rnf135, Rnf138, Rnf138rt1, Rnf139, Rnf14, Rnf141, Rnf144a, Rnf144b, Rnf145, Rnf146, Rnf149, Rnf150, Rnf157,
Rnf166, Rnf167, Rnf168, Rnf169, Rnf17, Rnf170, Rnf181, Rnf182, Rnf183, Rnf185, Rnf187, Rnf19a, Rnf19b, Rnf2, Rnf20, Rnf207, Rnf208, Rnf212, Rnf213, Rnf214, Rnf215, Rnf216, Rnf217, Rnf220, Rnf222,
Rnf225, Rnf227, Rnf24, Rnf25, Rnf26, Rnf31, Rnf32, Rnf34, Rnf38, Rnf39, Rnf4, Rnf40, Rnf41, Rnf43, Rnf44, Rnf5, Rnf6, Rnf7, Rnf7l, Rnf8, Rnft1, Rnft2, Rngtt, Rnh1, Rnls,
Rnmt, Rnpc3, Rnpep, Rnpepl1, Rnps1, Ro60, Robo1, Robo2, Robo3, Rock1, Rock2, Rogdi, Rom1, Romo1, Ropn1, Ropn1l, Ror2, Rora, Rorb, Rorc, Ros1, Rp1, Rp1l1, Rp2, Rp9,
Rpa1, Rpa3, Rpain, Rpap1, Rpap2, Rpap3, Rpe, Rpf1, Rpf2, Rpgr, Rpgrip1, Rpgrip1l, Rph3a, Rph3al, Rpia, Rpl10, Rpl10a, Rpl11, Rpl12, Rpl13, Rpl13a, Rpl14, Rpl15, Rpl17, Rpl18,
Rpl18a, Rpl19, Rpl21, Rpl22, Rpl22l1, Rpl23, Rpl23a, Rpl24, Rpl26, Rpl27, Rpl27a, Rpl28, Rpl29, Rpl3, Rpl30, Rpl31, Rpl32, Rpl34, Rpl35, Rpl35a, Rpl36, Rpl36a, Rpl36a-ps1, Rpl37, Rpl37a,
Rpl38, Rpl39, Rpl39l, Rpl4, Rpl41, Rpl5, Rpl6, Rpl7, Rpl7a, Rpl7l1, Rpl8, Rpl9, Rplp0, Rplp1, Rplp2, Rpn1, Rpn2, Rpp14, Rpp21, Rpp25, Rpp25l, Rpp30, Rpp38, Rpp40, Rprd1a,
Rprd1b, Rprd2, Rprm, Rprml, Rps10, Rps11, Rps12, Rps13, Rps14, Rps15, Rps15a, Rps16, Rps17, Rps18, Rps19, Rps19bp1, Rps2, Rps20, Rps21, Rps23, Rps23rg1, Rps24, Rps25, Rps26, Rps27,
Rps27a, Rps27l, Rps28, Rps29, Rps3, Rps3a1, Rps4x, Rps5, Rps6, Rps6ka1, Rps6ka2, Rps6ka3, Rps6ka4, Rps6ka5, Rps6ka6, Rps6kb1, Rps6kb2, Rps6kc1, Rps6kl1, Rps7, Rps8, Rps9, Rpsa, Rptor, Rpusd1,
Rpusd2, Rpusd3, Rpusd4, Rrad, Rraga, Rragb, Rragc, Rragd, Rras, Rras2, Rrbp1, Rreb1, Rrm1, Rrm2, Rrm2b, Rrn3, Rrp1, Rrp12, Rrp15, Rrp1b, Rrp36, Rrp7a, Rrp8, Rrp9, Rrs1,
Rsad1, Rsad2, Rsbn1, Rsbn1l, Rsf1, Rskr, Rsl1, Rsl1d1, Rsl24d1, Rsph1, Rsph10b, Rsph3a, Rsph3b, Rsph4a, Rsph6a, Rsph9, Rspo1, Rspo2, Rspry1, Rsrc1, Rsrc2, Rsrp1, Rsu1, Rtca, Rtcb,
Rtel1, Rtf1, Rtf2, Rtkn, Rtkn2, Rtl5, Rtl6, Rtl8b, Rtl8c, Rtn1, Rtn3, Rtn4, Rtn4ip1, Rtn4r, Rtn4rl1, Rtn4rl2, Rtp3, Rtp4, Rtraf, Rubcn, Rubcnl, Rufy1, Rufy2, Rufy3, Rufy4,
Rundc1, Rundc3a, Rundc3b, Runx1t1, Runx2, Runx3, Rusc1, Rusc2, Rusf1, Ruvbl1, Ruvbl2, Rwdd1, Rwdd2a, Rwdd2b, Rwdd3, Rwdd4a, Rxfp1, Rxfp2, Rxfp3, Rxfp4, Rxra, Rxrb, Rxrg, Rxylt1, Rybp,
Ryk, Ryr3, S100a1, S100a10, S100a11, S100a13, S100a14, S100a16, S100a2, S100a3, S100a4, S100a5, S100a6, S100a7a, S100a8, S100a9, S100b, S100pbp, S1pr1, S1pr2, S1pr3, S1pr5, Saa1, Saa3, Saal1,
Sac3d1, Sack1a, Sack1b, Sack1d, Sack1e, Sack1f, Sack1g, Sack1h, Sacm1l, Sacs, Sae1, Safb, Safb2, Sag, Sall2, Sall4, Samd1, Samd10, Samd11, Samd12, Samd13, Samd14, Samd15, Samd4, Samd5,
Samd7, Samd8, Samd9l, Samhd1, Samm50, Samsn1, Samtor, Sanbr, Sap25, Sap30, Sap30bp, Sap30l, Sapcd1, Sapcd2, Sar1a, Sar1b, Saraf, Sardh, Sarm1, Sarnp, Sars1, Sars2, Sart1, Sart3, Sash1,
Sash3, Sass6, Sat1, Sat2, Satb1, Satb2, Sav1, Saxo2, Saxo5, Saxo6, Saysd1, Sbds, Sbf1, Sbf2, Sbk1, Sbk2, Sbk3, Sbno1, Sbno2, Sbpl, Sbsn, Sc5d, Scaf1, Scaf11, Scaf4,
Scaf8, Scai, Scamp1, Scamp2, Scamp3, Scamp4, Scamp5, Scand1, Scap, Scara3, Scara5, Scarb1, Scarb2, Scarf1, Scarf2, Scd1, Scd2, Scd4, Scel, Scfd1, Scfd2, Scg2, Scg3, Scg5, Scgb1a1,
Scgb1b27, Scgb1c1, Scgb2a2, Scgb2b3, Scgb3a1, Scgb3a2, Scgn, Schip1, Scimp, Scin, Sclt1, Scly, Scmh1, Scml2, Scml4, Scn10a, Scn11a, Scn1a, Scn1b, Scn2a, Scn2b, Scn3a, Scn4a, Scn4b, Scn5a,
Scn8a, Scn9a, Scnm1, Scnn1a, Scnn1g, Sco1, Sco2, Scoc, Scp2, Scpep1, Scpppq1, Scrib, Scrn2, Scrn3, Scrt1, Scrt2, Sct, Sctr, Scube1, Scube2, Scube3, Scx, Scyl1, Scyl2, Scyl3,
Sdad1, Sdc1, Sdc2, Sdc3, Sdc4, Sdcbp, Sdcbp2, Sdccag8, Sde2, Sdf2, Sdf2l1, Sdf4, Sdha, Sdhaf1, Sdhaf2, Sdhaf3, Sdhaf4, Sdhb, Sdhc, Sdhd, Sdk1, Sdk2, Sdr16c5, Sdr16c6, Sdr39u1,
Sdr42e1, Sdr9c7, Sds, Sdsl, Sec11a, Sec11c, Sec13, Sec14l1, Sec14l2, Sec14l4, Sec16a, Sec16b, Sec22a, Sec22b, Sec22c, Sec23a, Sec23b, Sec23ip, Sec24a, Sec24b, Sec24c, Sec24d, Sec31a, Sec31b, Sec61a1,
Sec61a2, Sec61b, Sec61bl, Sec61g, Sec62, Sec63, Secisbp2, Secisbp2l, Sectm1b, Seh1l, Sel1l, Sel1l2, Sel1l3, Sele, Selenbp1, Selenbp2, Selenof, Selenoh, Selenoi, Selenok, Selenom, Selenon, Selenoo, Selenop, Selenos,
Selenot, Selenov, Selenow, Sell, Selp, Selplg, Sem1, Sema3a, Sema3b, Sema3c, Sema3d, Sema3f, Sema4a, Sema4b, Sema4c, Sema4d, Sema4f, Sema4g, Sema5a, Sema5b, Sema6a, Sema6b, Sema6c, Sema6d, Sema7a,
Senp1, Senp2, Senp3, Senp5, Senp6, Senp7, Senp8, Sephs1, Sephs2, Sepsecs, Septin1, Septin10, Septin11, Septin14, Septin2, Septin3, Septin4, Septin5, Septin6, Septin7, Septin8, Septin9, Serac1, Serbp1, Serf1,
Serf2, Sergef, Serhl, Serinc1, Serinc2, Serinc3, Serinc4, Serinc5, Serp1, Serp2, Serpina16, Serpina1c, Serpina1f, Serpina3a, Serpina3f, Serpina3g, Serpina3i, Serpina6, Serpinb10, Serpinb11, Serpinb12, Serpinb1a, Serpinb1b, Serpinb2, Serpinb3b,
Serpinb3c, Serpinb5, Serpinb6a, Serpinb6b, Serpinb6c, Serpinb6d, Serpinb7, Serpinb8, Serpinb9, Serpinb9b, Serpinb9c, Serpinb9g, Serpind1, Serpine1, Serpine2, Serpine3, Serpinf1, Serpinh1, Serpini1, Sertad1, Sertad2, Sertad3, Sertad4, Sertm1, Sesn1,
Sesn2, Sesn3, Sestd1, Set, Setbp1, Setd1a, Setd1b, Setd2, Setd3, Setd5, Setd6, Setd7, Setdb2, Setx, Sez6, Sez6l2, Sf1, Sf3a1, Sf3a2, Sf3a3, Sf3b1, Sf3b2, Sf3b3, Sf3b4, Sf3b6,
Sfi1, Sfmbt1, Sfmbt2, Sfpq, Sfr1, Sfrp1, Sfrp2, Sfrp4, Sfrp5, Sfswap, Sft2d1, Sft2d2, Sfta2, Sftpb, Sftpc, Sfxn1, Sfxn2, Sfxn3, Sfxn4, Sfxn5, Sgca, Sgcb, Sgcd, Sgce, Sgcg,
Sgcz, Sgf29, Sgip1, Sgk1, Sgk2, Sgk3, Sgms1, Sgms2, Sgo1, Sgo2, Sgpl1, Sgpp1, Sgpp2, Sgsh, Sgsm1, Sgsm2, Sgsm3, Sgta, Sgtb, Sh2b1, Sh2b2, Sh2b3, Sh2d1b1, Sh2d3c, Sh2d4a,
Sh2d4b, Sh2d5, Sh2d6, Sh3bgr, Sh3bgrl, Sh3bgrl2, Sh3bgrl3, Sh3bp1, Sh3bp2, Sh3bp4, Sh3bp5, Sh3bp5l, Sh3d19, Sh3gl1, Sh3gl2, Sh3gl3, Sh3glb1, Sh3glb2, Sh3kbp1, Sh3pxd2b, Sh3rf1, Sh3rf2, Sh3rf3, Sh3tc1, Sh3tc2,
Sh3yl1, Shank1, Shank2, Shank3, Sharpin, Shb, Shbg, Shc1, Shc2, Shc3, Shc4, Shcbp1, Shcbp1l, Shd, She, Shf, Shfl, Shisa2, Shisa3, Shisa4, Shisa5, Shisa6, Shisa7, Shisa8, Shisa9,
Shisal1, Shisal2b, Shkbp1, Shld1, Shld2, Shmt1, Shmt2, Shoc2, Shox2, Shpk, Shprh, Shq1, Shroom1, Shroom2, Shroom3, Shtn1, Siae, Siah1a, Siah1b, Siah2, Sidt1, Sidt2, Siglec1, Siglec15, Siglec5,
Siglece, Siglecg, Siglech, Sigmar1, Sik1, Sik2, Sik3, Sike1, Sil1, Sim1, Sim2, Simc1, Sin3a, Sin3b, Sinhcaf, Sipa1, Sipa1l1, Sipa1l2, Sipa1l3, Sir2l1, Siral2, Sirpa, Sirpb1a, Sirpb1b, Sirpb1c,
Sirpd, Sirt1, Sirt2, Sirt3, Sirt4, Sirt5, Sirt6, Sirt7, Siva1, Six1, Six2, Six3, Six4, Six5, Ska1, Ska2, Ska3, Skap1, Skap2, Ski, Skic2, Skic3, Skic8, Skida1, Skil,
Skint1, Skint10, Skint8, Skor2, Skp1, Skp2, Sla, Sla2, Slain1, Slain2, Slamf1, Slamf6, Slamf7, Slamf8, Slamf9, Slbp, Slc10a3, Slc10a6, Slc10a7, Slc11a1, Slc11a2, Slc12a1, Slc12a2, Slc12a4, Slc12a5,
Slc12a6, Slc12a7, Slc12a8, Slc12a9, Slc13a1, Slc13a3, Slc13a4, Slc13a5, Slc14a1, Slc15a1, Slc15a2, Slc15a3, Slc15a4, Slc15a5, Slc16a1, Slc16a10, Slc16a11, Slc16a13, Slc16a14, Slc16a3, Slc16a4, Slc16a5, Slc16a6, Slc16a7, Slc16a9,
Slc17a2, Slc17a4, Slc17a5, Slc17a6, Slc17a8, Slc17a9, Slc18a1, Slc18a2, Slc18b1, Slc19a1, Slc19a2, Slc19a3, Slc1a1, Slc1a2, Slc1a3, Slc1a4, Slc1a5, Slc1a6, Slc1a7, Slc20a1, Slc20a2, Slc22a12, Slc22a13, Slc22a14, Slc22a15,
Slc22a17, Slc22a19, Slc22a21, Slc22a23, Slc22a4, Slc22a5, Slc22a6, Slc23a1, Slc23a2, Slc23a3, Slc23a4, Slc24a1, Slc24a2, Slc24a3, Slc24a4, Slc24a5, Slc25a1, Slc25a10, Slc25a11, Slc25a12, Slc25a13, Slc25a14, Slc25a15, Slc25a16, Slc25a17,
Slc25a18, Slc25a19, Slc25a20, Slc25a21, Slc25a22, Slc25a23, Slc25a25, Slc25a26, Slc25a27, Slc25a28, Slc25a29, Slc25a3, Slc25a30, Slc25a31, Slc25a32, Slc25a33, Slc25a35, Slc25a36, Slc25a38, Slc25a39, Slc25a4, Slc25a40, Slc25a42, Slc25a43, Slc25a44,
Slc25a45, Slc25a46, Slc25a47, Slc25a5, Slc25a51, Slc25a53, Slc26a1, Slc26a10, Slc26a11, Slc26a2, Slc26a3, Slc26a4, Slc26a5, Slc26a6, Slc26a8, Slc26a9, Slc27a1, Slc27a2, Slc27a3, Slc27a4, Slc27a5, Slc27a6, Slc28a1, Slc28a2, Slc28a2b,
Slc28a3, Slc29a1, Slc29a2, Slc29a3, Slc29a4, Slc2a1, Slc2a10, Slc2a12, Slc2a13, Slc2a3, Slc2a4, Slc2a5, Slc2a6, Slc2a8, Slc2a9, Slc30a1, Slc30a10, Slc30a2, Slc30a3, Slc30a4, Slc30a5, Slc30a6, Slc30a7, Slc30a9, Slc31a1,
Slc31a2, Slc32a1, Slc33a1, Slc33a2, Slc34a3, Slc35a1, Slc35a2, Slc35a3, Slc35a4, Slc35a5, Slc35b1, Slc35b2, Slc35b3, Slc35b4, Slc35c1, Slc35d1, Slc35d2, Slc35d3, Slc35e1, Slc35e2, Slc35e3, Slc35e4, Slc35f3, Slc35f4, Slc35f5,
Slc35f6, Slc35g1, Slc35g2, Slc35g3, Slc35h1, Slc36a1, Slc36a2, Slc36a4, Slc37a1, Slc37a2, Slc37a3, Slc37a4, Slc38a1, Slc38a10, Slc38a12, Slc38a2, Slc38a3, Slc38a6, Slc38a7, Slc38a8, Slc38a9, Slc39a1, Slc39a10, Slc39a11, Slc39a13,
Slc39a14, Slc39a2, Slc39a3, Slc39a4, Slc39a5, Slc39a6, Slc39a7, Slc39a8, Slc39a9, Slc3a2, Slc40a1, Slc41a1, Slc41a2, Slc41a3, Slc43a1, Slc43a2, Slc43a3, Slc44a1, Slc44a3, Slc44a5, Slc45a1, Slc45a2, Slc45a3, Slc45a4, Slc46a1,
Slc46a3, Slc47a1, Slc47a2, Slc48a1, Slc49a3, Slc49a4, Slc4a11, Slc4a1ap, Slc4a2, Slc4a3, Slc4a4, Slc4a5, Slc4a7, Slc4a8, Slc4a9, Slc50a1, Slc51a, Slc52a2, Slc52a3, Slc5a1, Slc5a10, Slc5a11, Slc5a2, Slc5a3, Slc5a4a,
Slc5a5, Slc5a6, Slc5a7, Slc5a9, Slc60a1, Slc60a2a, Slc60a2b, Slc60a2c, Slc61a1, Slc66a1, Slc66a2, Slc66a3, Slc67a1, Slc67a2, Slc68a1, Slc68a2, Slc6a1, Slc6a11, Slc6a12, Slc6a13, Slc6a15, Slc6a17, Slc6a19, Slc6a2, Slc6a20a,
Slc6a20b, Slc6a21, Slc6a4, Slc6a6, Slc6a7, Slc6a8, Slc6a9, Slc71a2, Slc72a1, Slc75a1, Slc7a1, Slc7a10, Slc7a11, Slc7a14, Slc7a2, Slc7a3, Slc7a4, Slc7a5, Slc7a6, Slc7a6os, Slc7a7, Slc8a1, Slc8a2, Slc8a3, Slc8b1,
Slc9a1, Slc9a4, Slc9a5, Slc9a6, Slc9a7, Slc9a8, Slc9a9, Slc9b1, Slc9b2, Slc9d1, Slco1a5, Slco1a6, Slco1b2, Slco2a1, Slco2b1, Slco3a1, Slco4a1, Slco5a1, Slf1, Slf2, Slfn1, Slfn14, Slfn2, Slfn3, Slfn4,
Slfn5, Slfn8, Slfn9, Slirp, Slit1, Slit2, Slit3, Slitrk1, Slitrk2, Slitrk3, Slitrk5, Slk, Slmap, Slpi, Sltm, Slu7, Slurp1, Slx1b, Slx4, Slx4ip, Slx9, Smad1, Smad2, Smad3, Smad4,
Smad5, Smad6, Smad7, Smad9, Smagp, Smap1, Smap2, Smarca1, Smarca4, Smarca5, Smarcad1, Smarcal1, Smarcb1, Smarcc1, Smarcc2, Smarcd1, Smarcd2, Smarcd3, Smarce1, Smbd1, Smc1a, Smc1b, Smc2, Smc3, Smc4,
Smc5, Smc6, Smchd1, Smco2, Smco3, Smcr8, Smdt1, Smg1, Smg5, Smg6, Smg7, Smg8, Smg9, Smim10l1, Smim11, Smim12, Smim13, Smim14, Smim15, Smim18, Smim19, Smim20, Smim24, Smim26, Smim29,
Smim3, Smim30, Smim33, Smim35, Smim40, Smim41, Smim45, Smim5, Smim7, Smim8, Smn1, Smndc1, Smo, Smoc1, Smok2b, Smox, Smpd1, Smpd2, Smpd3, Smpd4, Smpd5, Smpdl3a, Smpdl3b, Smpx, Smr2,
Smr3a, Sms, Smtn, Smtnl1, Smtnl2, Smu1, Smurf1, Smurf2, Smyd1, Smyd2, Smyd3, Smyd4, Smyd5, Snai1, Snai2, Snai3, Snap23, Snap25, Snap29, Snap47, Snap91, Snapc1, Snapc2, Snapc3, Snapc4
